Organism: Homo sapiens
Source: Harmonizome dataset PFOCR Pathway Figure Associations 2023
Set type: pathway

Genes (11):
- STAT1 (signal transducer and activator of transcription 1)
- IFIT3 (interferon induced protein with tetratricopeptide repeats 3)
- IRF1 (interferon regulatory factor 1)
- STAT2 (signal transducer and activator of transcription 2)
- PIAS1 (protein inhibitor of activated STAT 1)
- IFIT1 (interferon induced protein with tetratricopeptide repeats 1)
- TYK2 (tyrosine kinase 2)
- IFI35 (interferon induced protein 35)
- IFNG (interferon gamma)
- IRF9 (interferon regulatory factor 9)
- PSMB8 (proteasome 20S subunit beta 8)

Gene set: PMC3174986__F3
Plasmodium falciparum-Infected Erythrocytes and IL-12/IL-18 Induce Diverse Transcriptomes in Human NK Cells: IFNA/B Pathway versus TREM Signaling (Pathway Figure Optical Character Recognition, )
Study: PMC3174986
Link: https://pfocr.wikipathways.org/figures/PMC3174986__F3.html
